# GO0021702 cerebellar purkinje cell differentiation

Organism: Mus musculus
Source: miEAA, miRWalk GO mature

microRNAs (11):
mmu-let-7b-5p mmu-miR-124-3p mmu-miR-149-5p mmu-miR-15a-5p mmu-miR-17-5p mmu-miR-181a-5p mmu-miR-190a-5p mmu-miR-19b-3p mmu-miR-301b-3p mmu-miR-30e-5p mmu-miR-7b-5p
